Relations of Homo sapiens SERPINB12 in MSigDB transcription factor motif sets, through Pathway Commons

SERPINB12 has its expression controlled by NR3C1.